# axon target recognition

Organism: Canis lupus familiaris
Source: Gene Ontology annotations
Aspect: biological process
Evidence codes: IEA electronic annotation

The process in which an axon recognizes and binds to a set of cells with which it may form stable connections.

Genes annotated directly (1):
- FOXB1 (forkhead box B1): involved in, IEA

Identifier: GO:0007412
Parent terms: is a cell communication; part of axonogenesis
